GO term: positive regulation of oxidative stress-induced intrinsic apoptotic signaling pathway
Species: Macaca mulatta
Database: Gene Ontology annotations
Description: Any process that activates or increases the frequency, rate or extent of an oxidative stress-induced intrinsic apoptotic signaling pathway.
Identifier: GO:1902177
Synonyms: positive regulation of intrinsic apoptotic signaling pathway in response to oxidative stress; up regulation of intrinsic apoptotic signaling pathway in response to oxidative stress; up-regulation of intrinsic apoptotic signaling pathway in response to oxidative stress; upregulation of intrinsic apoptotic signaling pathway in response to oxidative stress
Parent terms: is a regulation of oxidative stress-induced intrinsic apoptotic signaling pathway; is a positive regulation of intrinsic apoptotic signaling pathway
Regulates: positively regulates intrinsic apoptotic signaling pathway in response to oxidative stress
Child terms with annotated genes: positive regulation of oxidative stress-induced neuron intrinsic apoptotic signaling pathway (2)
Aspect: biological process
Evidence codes: IEA electronic annotation

Genes annotated directly (3):
- SFPQ (splicing factor proline and glutamine rich): involved in, IEA
- SOD1 (superoxide dismutase 1): involved in, IEA
- VNN1 (vanin 1): involved in, IEA

Further genes annotated to more specific terms (2):
- FBXW7 (F-box and WD repeat domain containing 7)
- MCL1 (MCL1 apoptosis regulator, BCL2 family member)
